# CD16+ monocyte, Blood

Organism: Homo sapiens
Source: CellMarker 2.0
Tissue: Blood
Condition: normal

Marker genes (13):
- HES4 (hes family bHLH transcription factor 4): experiment (PMID 35124428)
- ITGB3 (integrin subunit beta 3): reported as CD61; experiment (PMID 30580568)
- CD14 (CD14 molecule): experiment (PMID 30580568)
- SECISBP2L (SECIS binding protein 2 like): experiment (PMID 30580568)
- MTSS1 (MTSS I-BAR domain containing 1): experiment (PMID 35124428)
- HLA-DR: experiment (PMID 30580568)
- CD9 (CD9 molecule): experiment (PMID 30580568)
- TCF7L2 (transcription factor 7 like 2): experiment (PMID 35124428)
- FCGR3A (Fc gamma receptor IIIa): reported as CD16; experiment (PMID 30580568)
- LYN (LYN proto-oncogene, Src family tyrosine kinase): experiment (PMID 35124428)
- CX3CR1 (C-X3-C motif chemokine receptor 1): experiment (PMID 35124428)
- CCR2 (C-C motif chemokine receptor 2): experiment (PMID 30580568)
- CD36 (CD36 molecule (CD36 blood group)): experiment (PMID 30580568)

Cell Ontology: CL:0002397
Papers: Human Monocyte Heterogeneity as Revealed by High-Dimensional Mass Cytometry. Arteriosclerosis, thrombosis, and vascular biology 2019 (PMID 30580568) | The independent prognostic value of global epigenetic alterations: An analysis of single-cell ATAC-seq of circulating leukocytes from trauma patients followed by validation in whole blood leukocyte transcriptomes across three etiologies of critical illness. EBioMedicine 2022 (PMID 35124428)
